Transcription factor: Spi1 (Spi-1 proto-oncogene) (part 4 of 11)
Species: Mus musculus
Database: UniBind robust binding sites
Method: ChIP-seq peaks with a well-placed motif match, within 1000 bases of a transcription start site; from most of the collection's experiments

Genes with a site, most supported first, continued:
Miga2, Pla2g4f, Sys1, Trim55, P2ry13, ENSMUSG00000106227, Col25a1, AI606473, Lhx8, Dcaf10, Stx17, Zscan20, Gm43215, Rab28, Rbpj, Gm42797, Pilrb1, Dnaaf5, ENSMUSG00000086873, Cd207, Hnrnpul1, Mir7050, Prmt3, Cyfip1, Tars3,
Or52b3, Trim12a, Gm15133, Itgax, Pidd1, Pnpla2, Cd151, Gm10575, Cers4, Gm29243, Gm45469, ENSMUSG00000109944, Gab1, ENSMUSG00000110045, Adgrg5, Gse1, Mthfsd, Itgb1, Zfp202, Gm47110, ENSMUSG00000086399, ENSMUSG00000111666, Nmnat3, Myd88, Ndufa1,
Rnf113a1, Pls3, Tspyl2, Piga, Arhgef4, Satb2, ENSMUSG00000100908, ENSMUSG00000103325, Slc30a1, Gm16897, Slc35d3, ENSMUSG00000112843, Or10i1-ps1, Acap1, Gcgr, ENSMUSG00000084983, 4930474N09Rik, Gm47061, ENSMUSG00000113473, Gm48639, Gm49156, Homez, Ggact, 4930594M22Rik, ENSMUSG00000115554,
ENSMUSG00000115230, ENSMUSG00000116498, Gm36738, Asb8, Liph, Zfp943, Zfp942, Gm50335, Gpsm3, Strn, Galm, ENSMUSG00000117375, Wac, Wdr33, Ctnna1, Gm15334, Acy3, Gm16312, Gstp3, Scd4, Itgb6, Or5t7, Ap4e1, ENSMUSG00000085504, Slc52a3,
Slco4a1, Sh3d19, Efna4, ENSMUSG00000097004, Acp6, Ptpn22, Cisd2, 2410004B18Rik, ENSMUSG00000085395, Tmem82, Tapt1, Gm42984, Lrrc8d, Acad12, Hvcn1, Lrwd1, Smim30, 1110019D14Rik, Fam3c, Tril, Gm16499, ENSMUSG00000085414, Gm29443, Scn1b, ENSMUSG00000073985,
ENSMUSG00000087621, Phlda2, Ash2l, LOC139432820, Ppp2cb, Fgf20, Gm45253, Spcs3, Adgrl1, Nlrc5, Gm26759, Ccdc159, Tmem205, 4930546K05Rik, Pstpip1, Ppcdc, ENSMUSG00000103857, Eomes, Lztfl1, Fundc1, Il13ra1, Ttll4, Gm37645, Mlph, St8sia4,
Gm15389, ENSMUSG00000077846, Gm4847, Mgst3, Fh1, Akt3, Gm22739, ENSMUSG00000097739, Slc60a2a, Gm47962, Ckap4, Nr2c1, Cdk4, Trappc2b, Tnip1, Pafah1b1, ENSMUSG00000088091, 2900060N12Rik, Tc2n, Ero1b, Cdkal1, Txndc5, Qng1, Ankrd55, Mettl17,
Bcl2l2, Gm20521, Mipep, Mipepos, Reep4, Rb1, Vwa8, Zic2, 2610035F20Rik, Gm20740, Olig1, Tbl3, Fkbp5, Cd74, Ptges2, ENSMUSG00000079001, Ccin, Sgip1, Thrap3, Taf12, Dhdds, Gm43776, Fgfr3, Ablim2, Ugdh,
Ociad1, Pole, Snx8, Gm37940, Tas2r138, Trbv31, Vmn1r8, Igkv14-111, Clec4n, Mgst1, Gm15510, Zfp59, Dbp, Gm44704, Tpp1, Sigirr, ENSMUSG00000083588, Mir7666, Cbr4, Mt1, Cmtm2b, ENSMUSG00000078953, Taf5l, Edc3, Gm10653,
Map2k5, ENSMUSG00000096559, Mto1, Gm17324, Poc1a, ENSMUSG00000110730, Gm47095, Mcf2, Nap1l2, Pcdh19, Gnl3l, Zfand2b, 4930532M18Rik, ENSMUSG00000089353, Gm37106, ENSMUSG00000103636, Raet1e, ENSMUSG00000065870, Snord3a, Prtn3, Thop1, Xpot, Gm11992, Sun3, Hnrnpab,
Ints2, Gdpd1, Supt4a, ENSMUSG00000081249, Zpbp2, Cd300lg, Sstr2, Mboat2, Gm22973, ENSMUSG00000112971, Ighv8-13, ENSMUSG00000094772, 4930529N20Rik, D030007L05Rik, Rps23, Srek1ip1, Il6st, Ap5m1, Exoc5, Sox7, Uchl3, Otulinl, Gm49285, Tvp23a, Gm6438,
Comt, Or2aj5, ENSMUSG00000013562, Gabbr1, Gm5969, B430212C06Rik, Scyl1, ENSMUSG00000087579, Gm13385, Gm14210, Zfp442, Pdrg1, Gm20458, Mfn1, Ppid, Gm42970, ENSMUSG00000081490, ENSMUSG00000081504, Fblim1, Med13l, Zfp113, Zfp316, BC030343, Gm15408, Gm43129,
ENSMUSG00000099248, Gm25436, Gm44771, Tmem126b, ENSMUSG00000110195, Or52p2, 5830432E09Rik, Gm45342, Micu3, Mir28b, Man2b1, Zfp1, Gm4342, Dock6, Dpagt1, H2ax, ENSMUSG00000105072, Gm48853, Trak1, Pdzd4, Smim39, ENSMUSG00000073656, Macir, Ier5, Iars2,
Gm37785, 4930598N05Rik, L3mbtl3, Rhbdf1, Gm37695, Lypd8, ENSMUSG00000081451, Eral1, Wsb1, Snx11, Dcaf7, ENSMUSG00000114141, Gm26256, Ighv1-3, Akr1e1, Zfp184, Gm11280, H2bc6, ENSMUSG00000080741, H2ac4, Serpinb9b, Gm29458, Actr8, ENSMUSG00000115312, Rem2,
Rps2-ps6, Gm41231, Gm49033, Farp1, Ropn1l, Gm49208, ENSMUSG00000097414, Gm49597, Mix23, G730013B05Rik, Dynlt1a, Amdhd2, ENSMUSG00000117628, Cables1, Snx2, Il17b, Asrgl1, ENSMUSG00000024658, Tnks2, Spout1, Cobll1, ENSMUSG00000086881, Ift70a1, Atp5f1e, Ythdf1,
Ccdc39, Gm2756, Mef2d, Clca2, Ptgfr, Depdc1a, Gm12967, ENSMUSG00000099322, Gm43660, Usp46, Dr1, Crcp, ENSMUSG00000082036, Herc3, ENSMUSG00000072950, Gm45017, ENSMUSG00000090460, Tacc2, Echs1, Hmgxb4, Cfdp1, Cox4i1, Emc8, Egln1, Tsnax,
Msantd4, Cyp1a1, Gm17040, Rhoa, Tcta, Clasp2, Srpx2, Iqsec2, Ankzf1, Atg9a, ENSMUSG00000094834, Npl, Nenf, Mir3473c, Hsd11b1, Plxna2, Gm22394, ENSMUSG00000084496, Elane, Gm35722, Gm36283, Gm26579, Inhbc, ENSMUSG00000084280, Gm12036,
Sox15, Gm11417, AA465934, LOC666331, Gm26520, Ifi27, Ptprn2, ENSMUSG00000100760, Gfm2, Nsa2, Mast4, Il17rd, Nt5dc2, Hhla1, Tspo, Gm10830, ENSMUSG00000101356, Gm11146, Rgmb, Zfp820, Rps2-ps9, Ndufv3, Gm49945, Gm50020, ENSMUSG00000117505,
Arhgap26, Cidea, 4930546C10Rik, ENSMUSG00000086213, Frat1, Or4c3, ENSMUSG00000096764, Map1a, Pygb, Gm14224, ENSMUSG00000087684, Fndc11, Gm38000, ENSMUSG00000103454, Gm37500, Gm9889, Gimd1, Prkacb, Park7, Rundc3b, Gm33100, Tchp, Gm44369, Camk1, Zfp418,
Ap3b2, Zfand6, Gm3765, Spns1, ENSMUSG00000108580, Ifitm10, ENSMUSG00000110289, Nat1, Plvap, Cyp4f18, N4bp1, Ces3b, Psmb10, Lca5, Gm37545, Tmem158, Pdha1, Gm15201, Gdap1, Gm38157, AI597479, ENSMUSG00000089822, Zfp142, Bcs1l, A630095N17Rik,
4930452N14Rik, ENSMUSG00000104520, Srp9, ENSMUSG00000102234, Smyd2, Raet1d, Gm48146, ENSMUSG00000112619, Gm49325, ENSMUSG00000094249, Ppia, Hus1, Slu7, Septin8, Tmem95, Sdf2, Slfn2, Mrps23, Galk1, Gm3791, Lgmn, Gm19605, Gm26912, Gmnn, Sox4,
Gm22330, ENSMUSG00000114329, Erap1, Htr1a, Cgrrf1, ENSMUSG00000061510, Osgep, Apex1, Nynrin, Rcbtb2, ENSMUSG00000115017, Arc, Nfe2, Prodh, Gm49662, Usf3, 4930547E14Rik, Gm50103, Agpat1, Micos13, Gm23125, Rad9a, Gm30082, Naa40, Ms4a3,
ENSMUSG00000118047, Gm13411, Acvr1c, Cdca7, Evx2, ENSMUSG00000086576, Pex16, Traf6, Gm14086, Chmp4b, Etv3l, Krtcap2, Gm43400, Asph, Junos, Tmem200b, Gm50475, Ube4b, Gm43566, Rpl9, Lias, Gm43474, Agk, Spmip4, ENSMUSG00000108125,
Pex26, Pirb, Siglecg, Mir7055, Atp10a, Akap13, Il21r, Ypel3, ENSMUSG00000055323, Ufsp2, Cfap96, Rab8a, Gm16091, Gm27048, Scoc, ENSMUSG00000098434, Cdk10, Gm28586, Mlh1, Epm2aip1, 1810030O07Rik, ENSMUSG00000082855, Gria3, ENSMUSG00000105367, Aff3,
Gm26352, ENSMUSG00000093956, Gm37447, Shisa4, Ehbp1, ENSMUSG00000108218, Shroom1, Gm74490, ENSMUSG00000082550, Supt6, Gm48467, Dusp14, Gm11636, 1810010H24Rik, Nat9, Rnf157, ENSMUSG00000094198, Zkscan8, Gm11333, Gm29675, Gm47424, Zfp712, ENSMUSG00000114516, ENSMUSG00000105090, Gm48934,
Gm18533, Ccdc166, Grap2, Gm49582, Gm45338, Ccdc14, Parp9, Dtx3l, Zfp523, Kctd20, Tnxb, Cchcr1, Tcf19, Crb3, Tcerg1, Eif1a, Zfp608, Gm4221, Smad2, Rbm4b, Rab11fip2, ENSMUSG00000091378, Gm23118, Etl4, C230014O12Rik,
Ptpmt1, Gm14027, Napb, Zgpat, Arfrp1, ENSMUSG00000048106, Il6ra, Gm42809, Otud7b, Atxn7l2, Pkn2, Gm43646, Fancg, Foxe1, Pole3, 4933430I17Rik, Psip1, Fam151a, Mast2, ENSMUSG00000078519, Prkcz, Snora26, Dancr, Gm43416, Lhfpl7,
Pla2g1b, Gm42655, Oas1a, Mettl27, Trrap, ENSMUSG00000106899, Hmgb1, N4bp2l2, Dync1i1, Cav2, Gm38294, ENSMUSG00000093085, ENSMUSG00000098435, ENSMUSG00000098683, ENSMUSG00000098969, 2310069B03Rik, ENSMUSG00000107600, Zfp36, Alpk3, ENSMUSG00000110498, Iqcf1, Atp11c, Fmr1, ENSMUSG00000098736, Gm38178,
Gm19461, Atf6, ENSMUSG00000053925, Gm47739, Gm18777, Egr2, Gadd45b, Ddit3, ENSMUSG00000092384, LOC139637967, Il12b, Tmigd1, Ccr7, Ncoa1, Hectd1, ENSMUSG00000112063, Prkch, Gphn, Gm48226, Cipc, Dio2, Gm26512, Ighv1-6, Card19, Dbn1,
Gm48894, Gm18518, ENSMUSG00000114586, Gm48395, Rps24, ENSMUSG00000082475, ENSMUSG00000106481, Ajuba, Cct5, Atpsckmt, ENSMUSG00000098308, Plxnb2, Gm49517, Gm4829, Mrgprh, ENSMUSG00000117080, Gm23887, Gm50127, Rab11b, ENSMUSG00000090952, ENSMUSG00000117393, Ccny, Zfp397, Cdc23, Cox8a,
Vim, ENSMUSG00000075416, ENSMUSG00000084938, 4930555B11Rik, Slc43a1, ENSMUSG00000084295, Rtf1, Plcb1, Uqcc1, Sh2d2a, Alpk1, 9530052C20Rik, Lrrc40, Gm43362, Gm12655, Crocc, Zbtb17, Gm13065, Gm15650, Orai2, ENSMUSG00000105542, Klhdc10, Hoxa3, Gm28308, Hoxa11,
ENSMUSG00000098717, Smarcad1, Rnf103, Dok1, Loxl3, Kbtbd12, Cand2, P3h3, 9330179D12Rik, Cd69, Ffar2, Gys1, Abhd2, ENSMUSG00000108387, Gm8523, Sez6l2, Igf2, Nr2c2ap, Gm45747, Cbfa2t3, Acsf3, Gm39271, Spire2, Kri1, Tmem25,
Gm48702, Iqch, Dis3l, ENSMUSG00000102097, Camp, Xirp1, Usp27x, Gm14379, P2ry10b, Fzd5, Farsb, Ppfia4, Cacna1s, ENSMUSG00000099119, Pex19, Utrn, Reps1, Cdc34, Fhl4, Tmem263, Cpsf6, ENSMUSG00000072809, Zbtb4, Mink1, Prpf8,
Gm11423, Casc3, Icam2, Gm47196, Yy1, Gm34220, Gm47405, Nkapl, ENSMUSG00000104750, Tubb2a, Gadd45g, Dapk1, ENSMUSG00000114282, Ebf2, Fbxo4, Rai14, 4930556M19Rik, ENSMUSG00000115547, Sqle, Mir33, Ppp6r2, A930007A09Rik, Ppil2, Gm37458, ENSMUSG00000084746,
Col11a2, Rsph9, ENSMUSG00000117229, Rce1, Slc29a2, Fam89b, Tm7sf2, Ms4a4a, Cutc, Cox15, ENSMUSG00000100417, Il2ra, Ehmt1, 0610009E02Rik, Qser1, Spata2, Larp1b, Gm37170, Bcar3, Rnf38, ENSMUSG00000083735, Gm12681, Zfp933, Dbf4, Slc25a40,
Gm43058, Gm43693, Fam193a, Gm42936, Gm7882, Gm13829, Ap1s1, Gm43378, Rbakdn, Mtif3, Hilpda, Gimap4, Igkv17-127, Gmcl1, Gm44036, Gm43935, Gm45669, Gm5734, ENSMUSG00000108826, Gm9064, Chid1, Stxbp2, A230072I06Rik, Gm6658, Gm27021,
Zfp469, Pde4a, Ube4a, Cep164, Cln6, Smarcc1, Als2cl, Tmie, ENSMUSG00000080811, Wdr44, Ocrl, Mir676, Tmsb4x, Ube2w, Nectin4, ENSMUSG00000111950, Ccdc162, Gm32255, Cabcoco1, Ggt5, Snrpf, 4933408J17Rik, Upp1, Dlg4, Tm4sf5,
ENSMUSG00000080600, C030013C21Rik, Msl1, Top2a, Cd79b, Helz, Kctd2, ENSMUSG00000088119, Reno1, Gm48573, ENSMUSG00000091573, Cdc20b, Rpl15, Nkiras1, Gm17940, Or10g1b, Gm38282, 4933427E11Rik, Jrk, Ercc4, Klhl22, Nme3, H2-Q5, Plcl2, Cystm1,
Pcdh12, Pitpnm1, Grk2, Stambpl1, Slc25a28, Entpd7, Scd2, Trub1, Gm13293, Pnpla7, Sec16a, Setx, Dpp4, Mtch2, Spred1, Galk2, Slc27a2, Dnmt3b, ENSMUSG00000079000, Mmp24os1, Gm14302, Gm26420, Coq3, Tzmp1, Topors,
ENSMUSG00000073843, Bnc2, ENSMUSG00000080929, Tlr12, Tnfrsf1b, Gm42867, Pgcka1, Gm38102, Gm24105, ENSMUSG00000105790, Igf2bp3, Npy, Gm44233, Gm44281, Gng12, Rab11fip5, Gm44076, Ptgir, Gm44710, Asb7, ENSMUSG00000094854, Ppfibp2, ENSMUSG00000050189, Tnfrsf22, Nek1,
ENSMUSG00000080058, Cyld, Or8g50, Or10g9b, Gm35177, Gm5617, Rbm7, Islr2, ENSMUSG00000118509, Gm37564, Fam120c, Tmem70, Gm19085, ENSMUSG00000098965, Gm23839, ENSMUSG00000111620, Arid5b, ENSMUSG00000112224, BC024063, Kitl, Timd4, Hs3st3a1, Plscr3, Txndc17, 4933427D14Rik,
Gm57849, Slfn9, Cyb561, Gm9910, ENSMUSG00000059706, Dnai2, Atp5pd, Pom121l2, Ap3b1, Gm9776, ENSMUSG00000097411, Mrps30, Psmc6, Gm30246, Tmem74, Tst, Mpst, ENSMUSG00000084688, ENSMUSG00000116324, Tmem191, Btla, ENSMUSG00000023795, Ly6g5b, Crim1, ENSMUSG00000117648,
Tmem178, Rab18, Gm50055, Rbm27, Gm4013, Gramd2b, St8sia3os, Gm50259, Pfpl, Gm50236, 2410080I02Rik, Hoga1, Ablim1, Meig1, ENSMUSG00000083533, Nckap1, Creb3l1, ENSMUSG00000065683, Cops2, Prnd, Gm37647, 4632404H12Rik, Btf3l4, Foxd2, Foxd2os,
Tmem275, Ppcs, Zmynd12, Gpr157, Gnb1, Gm43659, Gm43851, Tada2b, Cfap184, Aasdh, Usp30, Gm43785, A930024E05Rik, Gtf2h3, Eif2b1, Aimp2, ENSMUSG00000079109, ENSMUSG00000106674, Creb3l2, ENSMUSG00000107780, Iffo1, Slc25a22, 1700092C02Rik, Anapc10, Gypa,
Pdp2, Ctcf, Carm1, Gnb5, Gm47430, Fbxl2, Kansl3, Gm37058, Gm37566, Rnf2, Rabgap1l, ENSMUSG00000102363, Lss, Hmg20b, Metap2, Sh3pxd2b, Ccl5, Hoxb7, Gm11592, Wnt9b, Fads6, ENSMUSG00000086902, Tmed10, Gm47819, ENSMUSG00000064938,
Gm29362, Mir3068, Oxsm, Rft1, Gm23629, ENSMUSG00000099958, Gcat, ENSMUSG00000087951, Wdr4, Trim39, Gm20517, Bysl, Med20, Gm17228, ENSMUSG00000093051, Gm41611, Kcng3, B4galt6, Gm50122, Gm50283, Ptgr3, Lrfn4, Gm50348, Gm50280, Foxd4,
Borcs7, Mxi1, Prrc2b, Gm38011, Psmc3, Gm13778, Src, Mrgbp, Pdgfc, Chil3, Snx7, Dnajb14, ENSMUSG00000088532, Gm12705, Phtf2, Tmem60, Gm42565, 2010109A12Rik, Ccni, 6330403L08Rik, Kcmf1, Gm43904, Klrb1a, Erp27, Gm44641,
Gm44969, ENSMUSG00000108812, ENSMUSG00000103663, Cyp2r1, Gm44854, Gm15582, Hmox1, Nutf2, Rps18-ps3, Gm38379, Snx1, Rab27a, Gm17020, Slc25a43, Emd, Stard8, Pdzd11, Kif4, Maip1, Tyw5, ENSMUSG00000103238, Tmem63a, A330023F24Rik, Efna2, Gm34983,
Gm4478, Ptges3, Myl6b, Mrps24, 1810065E05Rik, Gm27194, Gm11204, Ppp1r9b, Psme3, Sumo2, Gm11731, Gm48873, Wdr25, ENSMUSG00000099299, ENSMUSG00000114708, 1700024I08Rik, Homer1, ENSMUSG00000115127, ENSMUSG00000116380, Tuba1a, Gm49450, Mzt2, Lipi, Prdm15, Zfp983,
ENSMUSG00000117070, Nudt3, Mapk13, ENSMUSG00000117786, Rgl2, ENSMUSG00000117315, Snrpd1, 4931439C15Rik, Rbfa, Nrxn2, ENSMUSG00000098742, Gsto1, Zmynd19, Niban2, Gm13523, Ubr1, Secisbp2l, Eif2s2, Aar2, Tti1, Rprd1b, Pltp, Zfp704, Tsc22d2, Gm37589,
Tmem131l, Prmt6, ENSMUSG00000106125, Slc9b2, Matn1, Gmeb1, Mthfr, Gm24381, Krit1, ENSMUSG00000107201, 9130230L23Rik, Gm42780, Nxpe5, 2210417A02Rik, 1700025N23Rik, ENSMUSG00000103042, 9430018G01Rik, Gsdme, Med21, Zfp446, ENSMUSG00000109143, Ggn, Cd22, Clec11a, Cd209a,
ENSMUSG00000097194, Cfap20, Tk2, ENSMUSG00000110586, Mrpl4, Pate4, ENSMUSG00000111283, Cox5a, Gm42432, Gm14834, Nox1, Lonrf2, Asnsd1, Gm28551, Asdurf, Creb1, 1700056E22Rik, Fbxo30, ENSMUSG00000097007, Taar4, Gm48307, Llph, ENSMUSG00000111926, Gls2, Dgka,
ENSMUSG00000107748, ENSMUSG00000084211, Lsm11, Gm2a, Slc36a3os, Naa38, Slc25a11, Rnf167, Gm10392, Gm11521, Atp6v0a1, Nsf, Acox1, Ten1, Gm33929, Sptlc1, B4galt7, Atp5c1-ps, Lrch1, ENSMUSG00000115752, St3gal1, Josd1, Sun2, Gm16576, Pheta2,
Map3k12, Gm29686, Wdr24, Clic1, Klc4, Mettl4-ps1, Mir6360, Pcdhgb6, Slc22a8, Eno4, C8g, Dennd1a, ENSMUSG00000064263, 4931422A03Rik, Gm52974, Anapc1, Smox, Sirpb1b, Gm10293, Gm37584, Slc35a3, Gm12408, Hyi, Txlna, Srsf4,
Runx3, Sh2d5, Ankib1, Rpl31-ps21, Gm42982, Cracd, Amz1, Chn2, Ggct, ENSMUSG00000109556, Csgalnact2, Lockd, Smco3, Shisa7, ENSMUSG00000109329, Unc45a, Btbd1, Lipt2, ENSMUSG00000082154, ENSMUSG00000000486, Xkr5, Otud4, Cpne2, Hsf4, ENSMUSG00000111348,
ENSMUSG00000111258, Gm52983, Tgfbr2, Slc25a5, Pdk3, P2ry10, Vwa3b, Gm28240, ENSMUSG00000087022, Cul3, ENSMUSG00000087538, ENSMUSG00000103348, Gm37101, Pcp4l1, ENSMUSG00000112110, Gm19989, Guk1, Cldn7, Rab11fip4, Kcnh4, Rab37, Ankmy2, Gm19046, Gm48747, Gm11042,
Ptch1, Cenph, Rnase2a, Thtpa, Fyb1, Capsl, Ppp1r16a, Gm17058, Gm25140, Pros1, ENSMUSG00000002250, Ubash3a, Gm20461, Dxo, Whr1, Trim26, Runx2, Memo1, Ttc39c, Wdr36, Gm26202, Lrp5, Slc22a12, Rtn3, ENSMUSG00000091014,
D030056L22Rik, Fas, Pcgf5, Gm13375, Prkra, Ddb2, Gm43820, Plch1, Gm26771, Lrba, Tspan5, ENSMUSG00000096974, ENSMUSG00000082111, Kdm4a, ENSMUSG00000096876, Mrpl20, Jakmip1, Sel1l3, Ereg, Paqr3, Sart3, Oas1c, Oas1b, Gtf2i, Bcl7b,
Cnpy4, Taf6, ENSMUSG00000045345, Arpc1a, Casd1, Emc3, Fancd2, Vhl, ENSMUSG00000107704, Cacna1c, Gm44877, ENSMUSG00000108579, Usf2, Tmem135, Gm44551, Rpl27a, Knop1, Iqck, Tspan32os, Kcnq1ot1, Erich1, ENSMUSG00000074461, Gm45452, Sh3rf1, Comp,
Katnb1, ENSMUSG00000110661, Ddx25, Pus3, Tpbg, Arpp21, Ccr9, Fate1, Gm14808, Gm23792, Marco, BC034090, Acbd6, Ifi205, Dusp10, Ipmk, Gm16104, Zfp867, Cyb5d1, Rab11fip4os2, Fam117a, Csf3, Mgat5b, Bzw2, ENSMUSG00000113031,
Srsf5, ENSMUSG00000112880, Ggps1, Foxc1, Ercc6l2, Mccc2, Ppp1r3e, Mafa, Ftdc1, Arl6, Gm22808, Itgb2l, B230307C23Rik, ENSMUSG00000097874, Qki, ENSMUSG00000117741, Gm49874, Wdr46, H2-DMa, Dhx57, Morn2, Polr2d, Gm26533, Gm37337, Gm18087,
Dctn4, Gm50303, Mrpl11, Fosl1, Elovl3, Mir8090, ENSMUSG00000099746, Cdnf, Spag6, Otud1, Il36a, Chn1, Serf2, Flrt3, Znfx1, Ripor3, Gm14236, Ect2, 1700125G22Rik, Trim46, Bnipl, Sf3b4, ENSMUSG00000097204, Cd160, Stpg2,
Gm38006, Rbm12b2, 1700055D18Rik, Tmeff1, Focad, Sesn2, Asap3, Ctrcos, Lrrc47, 4930478P22Rik, Stx18, Gm42553, ENSMUSG00000087250, Gm9484, Bmp2k, Iscu, Vps29, Rad9b, Orai1, ENSMUSG00000106555, Slc15a4, Gm42884, Gm42731, Adck2, Mat2a,
Particl, Snrpg, ENSMUSG00000084582, Gm1965, Rasgef1a, Gm44124, Six5, Etfb, Etfbl, Gm44780, Scaf1, Rccd1, Abhd17c, ENSMUSG00000097016, Lmo1, Lyve1, Gm44850, Ctxn1, ENSMUSG00000003812, Gm45804, Or7e176, Gm16124, Cul5, Isl2, Gm17226,
Rab11a, ENSMUSG00000081187, Gm47969, Mir3473f, Enpp1, ENSMUSG00000084310, Gm12094, 2810021J22Rik, Pemt, Ube2g1, Mir7653, Slc13a2, Scrn2, Srcin1, Gpatch8, Gm11624, Slc38a12, Ptrhd1, Pfn4, Fam228b, Gm47206, Ighv8-9, Ighv1-69, Chrm3, Atxn1,
F2rl2, Shisal2b, ENSMUSG00000089785, Gm47794, Gm48914, Trav10n, Mir6958, Dnajc22, Zfp740, 1600002D24Rik, Hmga1, Gm49774, H2-Q6, Slc30a6, ENSMUSG00000117486, Kctd1, ENSMUSG00000114210, ENSMUSG00000111118, ENSMUSG00000080678, Pank1, Cfap58, Fcnb, Mettl5, ENSMUSG00000085735, Ola1,
Epb41l1, Top1, Nelfcd, Rab33b, 1700007F19Rik, ENSMUSG00000104586, Gm3764, Mindy1, Ripk2, Parail, 1700003M07Rik, Pigv, Clic4, G3bp2, Aff1, Git2, Gm43495, Mir7670, Gm44114, ENSMUSG00000108185, Gm43909, Etfbkmt, Meis3, Itpkc, ENSMUSG00000108405,
Zg16, Gm4275, Zfp964, Tent4b, ENSMUSG00000111540, Ncam1, Pls1, Pccb, Cdhr4, Gm20662, Gpx1, Gm37401, Firre, Mpp1, Adgrg2, ENSMUSG00000101702, ENSMUSG00000104497, Gm19582, C030007H22Rik, Ivns1abp, Gm47693, Rtkn2, Lta4h, Tbk1, Gm12088,
Tbc1d9b, Ntn1, Xaf1, Gm17268, Hoxb4, Nt5c3b, Ppy, Mir6931, Rac3, Crppa, ENSMUSG00000091007, ENSMUSG00000064663, Gm29587, Ptpn21, 5033406O09Rik, Gm37511, Gm47813, Gm48706, Mak, Spin1, Abhd6, Rarb, Gm48162, Chd8, Rabggta,
Dab2, Gpt, Myh11, B3gnt5, Il1rap, Gm32312, Igsf11, Gm49614, Dynlt1b, Rps10, ENSMUSG00000087387, Gm49804, Def6, ENSMUSG00000097282, Thada, Cabyr, ENSMUSG00000108414, Bscl2, Gm6501, ENSMUSG00000068466, Gm29946, Ifit3b, Wdr38, ENSMUSG00000085755, Dnmt3c,
Neurl2, Gm25569, Gm38160, Pmvk, Fndc7, Triqk, Lrrc41, Uqcrh, Phc2, ENSMUSG00000073753, Stmn1, A630072M18Rik, AU023070, Clock, Gm42866, Ssc4d, ENSMUSG00000104836, Gm7492, Jazf1, ENSMUSG00000053442, Cracr2a, Gm45069, Zfp78, Zc3h4, ENSMUSG00000108950,
Nsmce3, Gm44668, Gm26729, Plekha7, Slc68a2, Cdr2, Nupr1, ENSMUSG00000108381, Rplp2, 2310008N11Rik, Dctn6, AI429214, Gm24669, Crnde, Oaf, Mpzl3, Gm48840, Stoml1, Gm19208, Clpx, Gm29395, ENSMUSG00000102300, Fam3a, Mrps9, Aox3,
B3gnt7, Gm28626, Dgkd, Ano7, Gm28286, 4930568G15Rik, ENSMUSG00000103367, ENSMUSG00000104202, ENSMUSG00000085563, Krtap12-22, Mex3d, 1500009L16Rik, Gm29684, Alx1, Csrp2, Lyz1, Gm23664, Ramp3, Rasd1, Smcr8, Slc43a2, Slc6a4, Sf3b6, 1700031P21Rik, Jkamp,
L3hypdh, ENSMUSG00000097160, 1700001K19Rik, Slc17a4, Gm47067, ENSMUSG00000098328, Gm18945, ENSMUSG00000089241, Btd, Smpd5, Lrrc14, Recql4, Carhsp1, ENSMUSG00000089861, Dgcr2, Gm20518, Gm20942, Tedc2, H2-M10.2, Trem5, Prkce, Foxn2, Gm50343, Ms4a15, Arhgap19,
Trim8, Sh3pxd2a, Ccdc186, Fbxw5, Exosc2, Atf2, Pde11a, Snrnp200, 1810024B03Rik, Gm25703, Mir1953, Abhd16b, Fabp4, Atp11b, ENSMUSG00000106441, Tlr2, Mir7014, Mab21l3, ENSMUSG00000106359, Dpyd, ENSMUSG00000105396, ENSMUSG00000104903, Plekhf2, Ufl1, Smim8,
ENSMUSG00000085876, ENSMUSG00000098518, Gm49891, Alg6, Exo5, Aldh4a1, Trbv24, Gars1, Gm47861, Aebp2, Opa3, Gemin7, Samd4b, ENSMUSG00000086477, ENSMUSG00000108382, Arglu1, Mir7654, Cfap97, Acsl1, Casp1, Fxyd2, ENSMUSG00000111180, Ccnb2, Nedd4, C920006O11Rik,
Slc25a20, Bcor, Nkap, 5530601H04Rik, Mbtps2, Slc9a2, Ppp1r15b, Gm37648, ENSMUSG00000087093, Tbx19, Gm37904, Gm26620, Atp1a4, Rpl41, ENSMUSG00000081571, Ypel2, Greb1, ENSMUSG00000069755, Sel1l, Irf4, Pxdc1, Gm15908, Gm5141, Fastkd3, Mtrr,
Gm48302, Gm3226, Gm47743, Atp6v1c1, Chrac1, Top1mt, Gm49413, Pnpla3, 4833422M21Rik, Atf7ip2, Septin5, ENSMUSG00000116838, ENSMUSG00000117171, Cd320, Ubr2, Ppp4r1, Gm15978, Taf7, Gm336, Gm3443, 4930449E18Rik, ENSMUSG00000083115, Phf19, Gm13448, Qtman,
Galnt3, Gm28638, Lrp2, Prr5l, Wdr76, Mfap1a, Chchd5, 6820408C15Rik, Zcchc3, Dlgap4, 4930405A21Rik, ENSMUSG00000103304, Mtx1, Thbs3, Adam15, Mtmr11, Lrif1, Gm25757, Orm3, Mfsd2a, ENSMUSG00000086443, Ndufs5, Gm37270, Cldn12, Sema3a,
ENSMUSG00000093029, Stbd1, Gm42595, Ssh1, Svop, 4933424N20Rik, Gm50458, Snd1, Prss37, Mturn, Igkv10-95, Immt, Gm44983, Zfp772, ENSMUSG00000110243, Zfp329, Peg12, Gm23042, Gm45187, Rrp8, Ilk, Ndufab1, ENSMUSG00000109592, Dusp4, 1700016A09Rik,
ENSMUSG00000093124, Sdhd, Timm8b, Scamp5, Smad3, ENSMUSG00000065037, Elp6, Rbmx, Efhc1, ENSMUSG00000101395, Ccdc150, ENSMUSG00000093155, Gm38062, Mgat5, Gm26616, Qsox1, Rpl26-ps1, Gm15124, Gm15123, Sppl2b, Map2k2, Zmiz2, ENSMUSG00000098349, Gm12320, Tbx2,
2610027K06Rik, Rnft1, Mrpl27, Klhl10, ENSMUSG00000099193, Dnmt3a, Ywhaq, Gm4419, Arg2, Larp4b, Smad5, ENSMUSG00000098614, ENSMUSG00000098732, Slc12a7, Mocs2, Zmiz1, ENSMUSG00000115100, Naa30, Mir686, Shisa2, Gm41300, ENSMUSG00000084475, Ube2v2, Psmd2, Tmem41a,
Cd47, Gbe1, Krtap13-22, Brwd1, Or14q1-ps1, Gm18068, C230072F16Rik, Gm8369, Gna14, C730002L08Rik, ENSMUSG00000058816, Lrrc8a, ENSMUSG00000100747, Slc2a8, Selenoh, Platr8, ENSMUSG00000082512, Frmd5, Dhx35, Ctsa, Ca13, Gm37193, Jtb, Tnfaip8l2, Gm4349,
Cyp2j6, Cyp2j9, Usp24, Gm12981, Epha2, Tnfrsf9, Gm24666, Gm10441, Mir5098, Gm42602, Gm42601, Vsig10, ENSMUSG00000072688, Arl6ip4, Gm43156, Rps8-ps3, Gm28402, Mrpl51, Ncapd2, Gm29442, Gm45167, Cxcl17, Ceacam1, Arhgap33, Gm17077,
Mir150, ENSMUSG00000110279, Gm14377, Rab6a, Zfp747, Gm10033, Ssbp4, Gm25506, ENSMUSG00000110386, Phxr4, D630033O11Rik, Lrrc1, ENSMUSG00000102882, Tbx18, Armc8, Cish, Sacm1l, Snord61, Cd99l2, Gm14767, Mid1, Prss39, Gm29358, Gm7967, ENSMUSG00000101275,
Gm28857, Pigr, Zbtb41, Gm29188, Gm48844, Myb, Cep85l, Ddit4, Sirt1, Dram1, Avil, Or6c3, Il9r, Ubb, ENSMUSG00000087120, ENSMUSG00000085748, Spag7, Ggnbp2, Brip1os, Rnd2, Bahcc1, Pcyt2, 3110053B16Rik, Gm48236, Ifrd1,
Gm7008, Mir1938, Fbxo33, Pcnx1, Ifi27l2a, Gm18341, ENSMUSG00000101814, Gm49032, ENSMUSG00000087754, Dcaf11, ENSMUSG00000053588, Rgcc, Gm23754, Gm16137, Myc, Letmd1, ENSMUSG00000097827, Tamalin, A330009N23Rik, Lztr1, Gm22422, A930006K02Rik, Gm49626, Gm49625, ENSMUSG00000089525,
ENSMUSG00000083522, 4930542M03Rik, Arl2, Mrpl16, Gm50239, Kcnip2, As3mt, Gm30381, Usp6nl, ENSMUSG00000118578, Knl1, Pcsk2, Pcsk2os1, Foxa2, Lsm14b, Rpl22l1, ENSMUSG00000103827, Platr10, Gm24046, ENSMUSG00000105082, Zfp697, ENSMUSG00000054351, Rad54l, St3gal3, ENSMUSG00000092812,
Slbp, ENSMUSG00000106834, Zfp518b, Gm43499, Gm10135, Cxcl10, Nkx6-1, Sppl3, Coq5, Ocm, Trim24, ENSMUSG00000107943, ENSMUSG00000079295, Gm6590, Emp1, Zscan18, Sptbn4, Wdr62, C230038L03Rik, Ppme1, C2cd3, Adm, Zbed5-ps, ENSMUSG00000084964, Eps8l2,
Gm45493, Atxn1l, Gm23677, Cmc2, Cenpn, Ilf3, Rp9, Sin3a, Gm47047, Tmod3, ENSMUSG00000099094, Myo6, Zfp949, Atp1b3, Cdv3, Jade3, Spin4, Cops8, Cfap221, Gm37949, ENSMUSG00000084093, Kcnj10, Ifi213, Ifi211, Epm2a,
Adat2, Pex3, Mir6413, Gm17779, Wasf1, Cdc40, Mtres1, Gm34184, Socs2, Tmed4, Gm12092, Cyfip2, Gm12258, Pfn1, Vps53, Gm40884, Calm4, Calm5, Trim38, ENSMUSG00000087276, ENSMUSG00000114746, Nr2f1, ENSMUSG00000114372, Gm48860, Gm26969,
Zc3h13, Ednrb, Selenop, Ddx17, Tob2, Gm17206, Trabd, Hdac7, Smarcd1, Gm8425, Cmss1, 1700030A11Rik, Tap1, Psmb9, Gm20530, Mir6976, Ankrd12, Gm26957, Nrxn1, Matr3, Gm29994, Ndst1, Gm50167, Cdc42bpg, Gata3un,
Gm44291, Gm13673, Gm39938, Mapre1, Trpc4ap, Gm37790, Ppp4r1l-ps, 4930539M17Rik, ENSMUSG00000103261, Hdgf, Bola1, Txnip, 4930564D02Rik, Cimap3, Usp33, Lpar1, Ifna-ps1, Gm25604, Mir7018, Cda, Gm7467, Gm43681, Rps19-ps8, Gm15446, Gm43118,
Tmem248, C1rl, Zfp580, Zfp180, Misfa, Det1, ENSMUSG00000108791, Slc28a1, Ccdc83, Tnrc6a, ENSMUSG00000085573, Gm44716, Vps35, Smpd3, Gm45900, Phlpp2, Gm17344, St3gal2, Kdm4d, Cwc15, ENSMUSG00000098940, Gm38346, Nxpe4, U2surp, Gm28424,
Gm23628, Naa10, Phka1, Gm8202, ENSMUSG00000113846, Gpr55, Chrng, Panct2, Gm37772, Uchl5, Gm29170, Gm17967, Gm37223, Pbld2, ENSMUSG00000112641, Gm48884, ENSMUSG00000112430, Suox, Ccdc117, Gm12714, Chrnb1, ENSMUSG00000099291, ENSMUSG00000104856, Gm15892, Tmem101,
Cimip5, L2hgdh, Dmac2l, Rhoj, Dcaf4, ENSMUSG00000090185, Carmil1, Sfxn1, Pcsk1, Tnpo1, Ercc6, Wapl, ENSMUSG00000115007, Pdlim2, Foxh1, Selenoo, Gm49474, Slc11a2, AU021063, Nde1, App, Tbc1d24, Trim40, Or12d12, Adnp2,
Gm16538, Zfp91, Gm44505, 1500015L24Rik, Ifit3, Shoc2, Bbip1, Gm13256, Brd3, Ube2e3, Hipk3, Zfp770, Ndufaf1, ENSMUSG00000082313, Ube2c, ENSMUSG00000086453, Rab22a, Efna1, Ovgp1, Gpsm2, Zfp189, Mrpl50, Cdk5rap2, ENSMUSG00000093065, 4933424M12Rik,
Ccnl2, 4930557J02Rik, Ncapg, 1600023N17Rik, Txk, Trip6, Zscan21, Lfng, Zfp12, ENSMUSG00000087670, Tlx2, Tspan9, Tescl, Ltbp4, Wtip, Snord35b, Zfp592, Gm18943, Inppl1, Gm45319, Gm18258, Map2k7, Gm16933, Got1l1, ENSMUSG00000110015,
Dctd, ENSMUSG00000110514, ENSMUSG00000110592, Vps11, ENSMUSG00000088743, Oaz2, Gclc, ENSMUSG00000091147, Abhd14b, Cmtm8, Gm47128, Gpr82, Gm14549, Vma21, Nsdhl, Fnd3c2, Sh3bgrl, Rrs1, Zfp451, Gm8292, Utp14b, Pam, Gm7160, Inava, Dnm3,
Gm37334, Gtf3c6, Tmem26, Ddt, Krtap12-1, Mir5615-1, Cdk17, Gm47599, Grip1os3, ENSMUSG00000040195, Wrap53, AU040972, Hoxb3, Gsdma2, ENSMUSG00000082706, Kcnh6, Gga3, Mrps7, Evpl, Hmga1b, Apob, Ttc8, Gm18955, ENSMUSG00000113216, Cxcl14,
Ctsl, Gm24527, ENSMUSG00000109853, Olfm4, Dock9, C1qtnf6, Gm49476, Abcc1, Eif4g1, Tm4sf19, Zbtb20, Mir6367, Unkl, Srpk1, Thumpd2, Gm34804, Pcdhgc3, Sh3tc2, Gm47273, Gm50129, Brd10, Gm50373, Gm13296, Metap1d, ENSMUSG00000088302,
Gm13876, ENSMUSG00000083953, Slc23a2, Gm14051, Trib3, Bpifb5, Slc17a9, Cetn4, Gm43439, Mir8120, H2ac21, Gm15444, ENSMUSG00000106431, Hsd3b8, Gm9678, Lrrc39, Slc44a3, Gm43568, Gm40182, Cryz, Tyw3, Hemgn, Dnajc6, Mir30c-1, Smpdl3b,
Extl1, Szrd1, ENSMUSG00000086729, Gm42450, ENSMUSG00000104851, Ociad2, Rest, Slc49a3, ENSMUSG00000099130, Cryba4, Bicdl1, Ndufa12-ps, Prss2, Kdm3a, Gm10445, Asprv1, Gm44002, Pzp2, Gm36371, Hif3a, Mir7049, Dpf1, Pih1d1, Gm44967, Dlg2,
P2ry2, ENSMUSG00000108760, Gm35147, ENSMUSG00000081951, Gm45770, Gm45540, Klhl2, Gatad2a, Nacc1, Ces3a, Dgkk, Gm6787, Spata31e2, Mob4, Gm20257, Gm15433, ENSMUSG00000099464, Camsap2, Gm18407, Nos1ap, Tomm40l, Coq8a, Hebp2, ENSMUSG00000112842, Ube2n,
Pym1, ENSMUSG00000032985, Flii, Lrrc75a, 2810408A11Rik, Neurl4, Abca9, Btf3-ps13, Sh3yl1, Acp1, Ngb, Sp8, Gm46401, 5033430I15Rik, Slc34a1, ENSMUSG00000098962, Gm47075, Nln, ENSMUSG00000088487, Gm47505, Dpysl2, Gm5464, Spry2, ENSMUSG00000115829, 9130401M01Rik,
H1f0, Gm49544, Pmm1, Brd1, Cpne8, Gm29331, Nr4a1, Heg1, Vps26c, Tagap1, ENSMUSG00000065145, Arl14epl, Aip, Snord22, Gm23246, Gm22744, Gm22680, ENSMUSG00000118261, Zbtb3, 8030442B05Rik, Surf4, Adamtsl2, Barhl1, Kyat1, Gm13560,
ENSMUSG00000077705, Gm13986, Thbs1, Gm14091, Bahd1, Gm14119, ENSMUSG00000093306, Gm20637, Gm14231, Gm11461, ENSMUSG00000093476, Srms, Plrg1, Dclk2, Pip5k1a, Cttnbp2nl, H2az1, ENSMUSG00000105676, Gm43445, Gm5550, Tmem68, Tgs1, Dock7, Calr4, Ppie,
Fam167b, Ppp1r8, Gm13131, Prxl2b, Htt, ENSMUSG00000106756, Gm13842, 8430423G03Rik, Zc3hc1, Zyx, Gm1070, Paip2b, Zfp422, Gm44013, Leng8, D030047H15Rik, Dhx34, Gm26891, Zfp382, ENSMUSG00000110239, Or51a8, Tead1, Vps35l, ENSMUSG00000108979, Cd209d,
Gm7397, ENSMUSG00000088641, Gm45411, ENSMUSG00000110335, Gm22018, Jund, Ankle1, Gadd45gip1, Gm45765, Ciapin1, Coq9, Pard6a, Exoc8, A030010E16Rik, Usp2, Gm47161, ENSMUSG00000074284, Uba5, Acad11, Lsmem2, ENSMUSG00000093217, Kdm6a, Ophn1, Map3k15, Adhfe1
